Norovirus GI/Hu/JP/2007/GI.P8_GI.8/Nagoya/KY531 full_polyprotein 1..1799
Homo sapiens, Enrichr library Virus-Host PPI P-HIPSTer 2020

Set type: human proteins that interact, or are predicted to interact, with a virus or viral protein
Resource: http://phipster.org/

Genes (57):
ABL1 AP2A1 APP ATM BAG3 BRCA1 CALR CBX5 CD8A CDK2 CFTR CSNK2A1 CTNNB1 CUL1 CUL3 DIAPH1 ELAVL1 EP300 ESR1 EVL EZR F2 FASLG FN1 GRB2
GSK3B HSP90AA1 HSP90AB1 LILRB1 PSMC2 PSMC4 RB1 RBL1 RBL2 SFN SQSTM1 SRC SRPK2 STAT1 STAT3 TAP2 TARS1 TERF1 TERF2 TK1 TP53 TRAF2 TRIB3 VARS1 VCAM1
VCP YWHAB YWHAE YWHAG YWHAH YWHAQ YWHAZ
